PMC9811798-12859 2022 5114 MOESM2 ESM.xlsx-Supplementary Table S1-SCZ1-Supplementary Table S1 Significant Genes Identified By OWC aSPU GATES sumSTAAR And GW In SCZ1 Data MASTL
Homo sapiens, Enrichr library Rummagene kinases

Study: PMC9811798
Set type: gene sets mined from supplementary tables of open-access papers
Resource: https://rummagene.com/

Genes (144):
- SNX19 (sorting nexin 19)
- EIF1AD (eukaryotic translation initiation factor 1A domain containing)
- VWA7 (von Willebrand factor A domain containing 7)
- TTBK1 (tau tubulin kinase 1)
- TMEM132D (transmembrane protein 132D)
- DXO (decapping exoribonuclease)
- ATP6V0E1 (ATPase H+ transporting V0 subunit e1)
- MOB4 (MOB family member 4, phocein)
- DLGAP1 (DLG associated protein 1)
- TRAPPC3L (trafficking protein particle complex subunit 3L)
- ZKSCAN3 (zinc finger with KRAB and SCAN domains 3)
- CFB (complement factor B)
- H1-5 (H1.5 linker histone, cluster member)
- LRP1B (LDL receptor related protein 1B)
- CDSN (corneodesmosin)
- PGBD1 (piggyBac transposable element derived 1)
- ZKSCAN4 (zinc finger with KRAB and SCAN domains 4)
- ATP6V0A1 (ATPase H+ transporting V0 subunit a1)
- TNXB (tenascin XB)
- H3C14 (H3 clustered histone 14)
- H4C16 (H4 histone 16)
- WBP1L (WW domain binding protein 1 like)
- H4C2 (H4 clustered histone 2)
- H4C3 (H4 clustered histone 3)
- TAP2 (transporter 2, ATP binding cassette subfamily B member)
- DDAH2 (DDAH family member 2, ADMA-independent)
- POM121L2 (POM121 transmembrane nucleoporin like 2)
- THOC7 (THO complex subunit 7)
- TSSK6 (testis specific serine kinase 6)
- PGBD2 (piggyBac transposable element derived 2)
- H4C8 (H4 clustered histone 8)
- H4C6 (H4 clustered histone 6)
- DPP6 (dipeptidyl peptidase like 6)
- MACROD2 (mono-ADP ribosylhydrolase 2)
- GALNT18 (polypeptide N-acetylgalactosaminyltransferase 18)
- RBFOX1 (RNA binding fox-1 homolog 1)
- BTN2A3P (butyrophilin subfamily 2 member A3, pseudogene)
- ZFP57 (ZFP57 zinc finger protein)
- BORCS7 (BLOC-1 related complex subunit 7)
- TAP1 (transporter 1, ATP binding cassette subfamily B member)
- HLA-DQB1 (major histocompatibility complex, class II, DQ beta 1)
- NELFE (negative elongation factor complex member E)
- OR10A2 (olfactory receptor family 10 subfamily A member 2)
- CATSPER1 (cation channel sperm associated 1)
- MAD1L1 (mitotic arrest deficient 1 like 1)
- DPYD (dihydropyrimidine dehydrogenase)
- HLA-DQA2 (major histocompatibility complex, class II, DQ alpha 2)
- CST6 (cystatin E/M)
- CAMTA1 (calmodulin binding transcription activator 1)
- H3C13 (H3 clustered histone 13)
- MPIG6B (megakaryocyte and platelet inhibitory receptor G6b)
- TYW5 (tRNA-yW synthesizing protein 5)
- SLC45A1 (solute carrier family 45 member 1)
- H4C13 (H4 clustered histone 13)
- AS3MT (arsenite methyltransferase)
- ZKSCAN8 (zinc finger with KRAB and SCAN domains 8)
- DNAH14 (dynein axonemal heavy chain 14)
- PRKN (parkin RBR E3 ubiquitin protein ligase)
- C2 (complement C2)
- H4C9 (H4 clustered histone 9)
- HFE (homeostatic iron regulator)
- ITIH3 (inter-alpha-trypsin inhibitor heavy chain 3)
- DNPH1 (2'-deoxynucleoside 5'-phosphate N-hydrolase 1)
- H4C12 (H4 clustered histone 12)
- SAPCD1 (suppressor APC domain containing 1)
- NALF1 (NALCN channel auxiliary factor 1)
- WWOX (WW domain containing oxidoreductase)
- CLIC1 (CLIC family member 1)
- SKIC2 (SKI2 subunit of superkiller complex)
- H2BC13 (H2B clustered histone 13)
- PTK7 (protein tyrosine kinase 7 (inactive))
- H2AC4 (H2A clustered histone 4)
- CUL9 (cullin 9)
- PTPRT (protein tyrosine phosphatase receptor type T)
- MICA (MHC class I polypeptide-related sequence A)
- SELE (selectin E)
- H3C15 (H3 clustered histone 15)
- CTNNA3 (catenin alpha 3)
- SRR (serine racemase)
- H2AC8 (H2A clustered histone 8)
- CTNNA2 (catenin alpha 2)
- HLA-DRB4 (major histocompatibility complex, class II, DR beta 4)
- H4C1 (H4 clustered histone 1)
- SFXN2 (sideroflexin 2)
- ZNF184 (zinc finger protein 184)
- ANKS1B (ankyrin repeat and sterile alpha motif domain containing 1B)
- NT5C2 (5'-nucleotidase, cytosolic II)
- GOLGB1 (golgin B1)
- HLA-DRB3 (major histocompatibility complex, class II, DR beta 3)
- FOXP1 (forkhead box P1)
- ATF6B (activating transcription factor 6 beta)
- HLA-DRB1 (major histocompatibility complex, class II, DR beta 1)
- SDCCAG8 (SHH signaling and ciliogenesis regulator SDCCAG8)
- BANF1 (barrier to autointegration nuclear assembly factor 1)
- CACNA1C (calcium voltage-gated channel subunit alpha1 C)
- OR2B2 (olfactory receptor family 2 subfamily B member 2)
- H4C5 (H4 clustered histone 5)
- SIRPB1 (signal regulatory protein beta 1)
- MOG (myelin oligodendrocyte glycoprotein)
- H4C14 (H4 clustered histone 14)
- COA8 (cytochrome c oxidase assembly factor 8)
- CNTN5 (contactin 5)
- H1-4 (H1.4 linker histone, cluster member)
- CYP17A1 (cytochrome P450 family 17 subfamily A member 1)
- NUDT1 (nudix hydrolase 1)
- ZSCAN12 (zinc finger and SCAN domain containing 12)
- GPD1L (glycerol-3-phosphate dehydrogenase 1 like)
- H4C15 (H4 clustered histone 15)
- MICB (MHC class I polypeptide-related sequence B)
- H3C2 (H3 clustered histone 2)
- SLC17A4 (solute carrier family 17 member 4)
- PRSS16 (serine protease 16)
- YJEFN3 (YjeF N-terminal domain containing 3)
- CNNM2 (cyclin and CBS domain divalent metal cation transport mediator 2)
- HLA-DRB5 (major histocompatibility complex, class II, DR beta 5)
- OR10A5 (olfactory receptor family 10 subfamily A member 5)
- H2BC5 (H2B clustered histone 5)
- SIRPG (signal regulatory protein gamma)
- HLA-DQA1 (major histocompatibility complex, class II, DQ alpha 1)
- AKT3 (AKT serine/threonine kinase 3)
- OPCML (opioid binding protein/cell adhesion molecule like)
- CNTN4 (contactin 4)
- HLA-DQB2 (major histocompatibility complex, class II, DQ beta 2)
- H2AC7 (H2A clustered histone 7)
- PELI2 (pellino E3 ubiquitin protein ligase family member 2)
- SNX8 (sorting nexin 8)
- CDH13 (cadherin 13)
- BTN2A2 (butyrophilin subfamily 2 member A2)
- NKAPL (NFKB activating protein like)
- MRM2 (mitochondrial rRNA methyltransferase 2)
- VARS1 (valyl-tRNA synthetase 1)
- MSH5 (mutS homolog 5)
- GATAD2A (GATA zinc finger domain containing 2A)
- TNXA (tenascin XA (pseudogene))
- SRF (serum response factor)
- NPAS3 (neuronal PAS domain protein 3)
- LY6G6C (lymphocyte antigen 6 family member G6C)
- H4C4 (H4 clustered histone 4)
- MAIP1 (matrix AAA peptidase interacting protein 1)
- MAU2 (MAU2 sister chromatid cohesion factor)
- CDH4 (cadherin 4)
- ZSCAN26 (zinc finger and SCAN domain containing 26)
- H4C11 (H4 clustered histone 11)
- BTN2A1 (butyrophilin subfamily 2 member A1)
